NANOGNB (NANOG neighbor homeobox)
Homo sapiens, ChEA3 tissue library, circulatory

Content: genes co-expressed with the factor in samples of this tissue

Co-expressed genes (300):
IGHV3-16, DNAJA1P1, SDAD1P2, RBISP1, RP11-429P7.1, OR4F4, AC011998.2, CTC-523E23.10, SDAD1P3, RP11-170L3.7, RP11-486M3.2, ARL2BPP6, SEPTIN14P24, SPAG11A, RP11-359P18.1, SLC25A5P4, DSG4, SEPTIN14P1, OR4F5, FDPSP3, AP000275.64, MED28P8, AP000593.5, RPL21P71, RP11-321L2.3,
OR4F17, GLULP6, RP11-812E19.5, OR5AZ1P, HMGB1P26, RP11-760D2.13, THAP12P5, OR11K2P, ABCD1P2, RP11-552J9.9, XXBAC-BPGBPG24O18.1, RP11-77G22.2, HMGN2P19, ATP5MGP3, RPL23AP29, HMGB1P42, COX6A1P3, NLRP13, RPS7P13, CELA3A, MTND2P31, SUMO2P20, OXT, USP8P1, RP11-156F23.2,
RP3-455H14.1, NPM1P28, CTB-1144G6.5, SEPTIN7P4, GNG5B, RNASEH1P2, HMGB1P48, RP11-213G2.5, AC073465.1, DUTP1, RP11-84C10.1, TUBAP4, ERHP1, HNRNPA1P73, C4orf50, RP11-573G6.2, SEPTIN7P5, AC092573.2, RPL23AP85, HMGN2P6, MED15P7, HNRNPDLP2, SORCS3, RP11-697N18.2, ATP6V0E1P2,
RP11-1084J3.1, PAICSP3, UBE2NP1, RP11-809H16.3, RP11-142C4.4, HAUS1P2, RP11-665C16.1, AKAP17BP, RP11-384C12.1, LILRP1, AD000091.3, RP11-448N11.2, RP11-42O15.2, RP11-400K9.2, OSTCP6, RPF2P1, PKD1L3, C14orf39, EIF4EP5, KRT18P7, SPCS2P3, RP11-90E9.1, AC009263.2, RPL7P56, RP11-1166P10.6,
MDGA2, TMPRSS15, RP5-837M10.1, CYP51A1P1, RPLP0P7, CTD-3145H4.1, RP11-144O23.8, NDUFAF4P2, RP11-83M16.3, ACSBG2, RP11-449L13.2, OSTCP2, RP11-477G18.2, RP11-500M8.6, AC108039.1, RBMS2P1, C12orf56, AP1B1P1, RP11-136I13.1, ST13P21, RPS3AP32, CTD-2666L21.1, GRM5, RP11-382N13.3, CLCN3P1,
RPL36P16, ATP8A2P3, RPS3AP14, GPX6, RPL5P33, ZP2, TPTE2, PSMD8P1, RP11-333A23.1, NPM1P45, AF196972.4, RP11-417L14.1, RP11-1018J11.1, UBA52P3, RP11-651P23.2, DCAF13P1, RPL13AP17, GLRXP3, AC105402.2, RP11-254G11.1, CNOT7P1, RP11-379B18.1, TPT1P14, RPL18AP7, PSMD12P1,
RPL3P12, RP11-744K17.8, TPTE, ST13P12, CD46P1, RP11-1021N1.1, RP11-456J20.1, KRT18P37, EEF1GP4, RPS7P5, RP11-477G18.1, RP4-764D2.1, CTD-3131K8.1, CTC-512J14.5, RPL26P30, POU5F1P5, MAGOH3P, RP3-406A7.3, SLC25A5P8, RP13-926M18.1, DENND10P1, RP11-51L5.3, RP11-669B18.1, RP1-309K20.6, RPL21P111,
RP11-522B15.6, CH17-39B16.1, RPL21P110, HNRNPA1P58, H2AZP3, BCAP31P1, YWHAZP5, TBC1D26, ATP5MC2P1, GAPDHP76, HNRNPKP2, RP11-407P15.1, RP11-56B16.2, PRMT8, GAPDHP31, PSMC1P11, RP11-560B16.5, RP5-878I13.1, TRIM60P14, SYF2P2, VPS26AP1, CLIC1P1, CTD-2410N18.1, RP11-278C7.1, CLDN22,
RP11-1036F1.1, VDAC1P11, RPS26P6, RAB41, TSPAN1, RP11-195B21.3, RP11-123M21.2, RPL13AP23, GLRX3P2, RP11-114F3.2, XAGE5, RPL7P24, ALDOAP1, SLC25A5P5, PPIAP19, SNRPCP3, RPS3P7, ST13P10, RP11-1072C15.1, RP3-522P13.1, GLRA2, ERICH6, SNX6P1, GRAMD4P7, GYG1P1,
GYG1P3, RPL26P37, RP11-201K10.3, HSPA8P7, ST13P11, PRSS55, CACNG2, RRM2P3, SLC6A2, MYOZ3, PSAT1P1, RP11-173E2.1, FABP5P2, RP11-220D10.1, C16orf82, WSCD2, RP11-447H19.1, CFL1P6, SUCLA2P1, RPL23AP15, SYT10, CTD-2161E19.1, AC096664.1, RP11-766H1.1, RPL7P45,
TUBBP2, MYL6P3, TUBBP6, RP11-546B8.5, ACTG1P20, RP11-318A15.7, ANKFN1, LYPLA1P3, YWHAZP4, RPS23P1, HNRNPA1P32, SLC6A12, GAPDHP24, RP11-481K9.4, RP11-1012A1.4, RPSAP5, MMP13, SUMO1P4, CTD-2158P22.4, RPL7P22, SEPTIN7P1, RP4-725G10.3, EEF1E1P1, RP11-681N23.1, RP11-760D2.7,
AC002056.3, RP11-134K13.2, RP11-349N19.2, CTC-454I21.3, ATP5MC2P4, HSP90AB6P, RPL23AP28, RPS27AP1, PON1, HYAL4, CTB-95D12.1, RPS7P15, RP11-356M20.2, RP11-393N4.2, RP11-152C15.1, RHOQP2, NELL1, ST13P5, RP11-759L5.2, RP3-467N11.2, AP000866.1, RP11-163G10.2, CTA-313A17.3, FDPSP1, YTHDF2P1
